Organism: Caenorhabditis elegans
Source: WormEnrichr library GO Molecular Function AutoRIF Predicted zscore
Set type: genes predicted for the term from their co-expression with genes already linked to it

Genes (200):
aap-1, ani-1, apc-1, apc-17, apr-1, ari-1.4, aspm-1, athp-1, athp-2, atm-1, B0511.12, bltp-2, bmk-1, brf-1, C08F8.3, C32D5.10, C49F5.6, C50B6.3, C50F2.2, capg-1, ccep-97, cdc-5L, ced-9, cfp-1, citk-1,
citk-2, clk-2, clsp-1, crml-1, cyk-4, D1044.6, dcap-2, dna-2, dnsn-1, dog-1, dom-3, drsh-1, dscc-1, dsh-2, duo-3, efl-1, emb-5, ergo-1, eri-1, F12F6.1, F23D12.2, F26G1.1, F31F6.2, F33E11.3, F46B6.5,
fcd-2, gei-6, gld-3, gldr-2, glp-1, gon-14, gon-4, gsox-1, H04D03.2, hcp-1, hcp-6, him-1, him-17, hira-1, hmp-2, hrpk-2, hsr-9, icp-1, ifet-1, ing-3, ints-2, ints-7, isw-1, jhdm-1, jmjd-2,
K09E3.7, K12D12.5, kin-4, klp-19, lag-1, lat-1, lem-4, let-711, lex-1, lin-13, lin-35, lin-36, lin-54, lsd-1, maco-1, mat-1, mbtr-1, mcd-1, mcm-10, mcm-2, mcm-4, mcm-7, meg-2, mel-28, mes-3,
mes-4, met-2, mig-5, mip-2, mre-11, msh-6, mtm-3, mut-7, nasp-2, nefr-1, nfi-1, nmy-2, noca-1, nos-1, npp-10, npp-14, npp-15, npp-21, npp-3, npp-6, npp-7, npp-8, orc-1, orc-4, pcmd-1,
phf-10, picc-1, pig-1, plk-1, pold-1, pole-1, polq-1, ppm-1.D, pqe-1, pqn-59, prp-8, pup-2, R119.1, rcor-1, rgr-1, rif-1.1, rmh-1, rrf-3, rsa-2, sas-1, scc-1, scc-3, sftb-1, sin-3, smc-3,
smc-4, smc-5, smc-6, smgl-2, snpc-4, spr-5, spt-5, sqv-5, srgp-1, sumv-1, sup-17, sur-2, swsn-2.2, swsn-7, T11G6.5, T16G12.6, T24D1.2, tam-1, tbcd-1, tbck-1, thoc-2, tim-1, tlk-1, top-2, tra-2,
trcs-2, tres-1, trr-1, ttc-17, ubr-5, ulp-2, unc-40, unc-59, unc-71, usp-48, vab-1, W04A8.6, wee-1.3, wnk-1, xpo-1, Y119C1A.1, Y48G1C.8, Y77E11A.7, ythc-2, zen-4, ZK809.5, ztf-1, ztf-20, ztf-8, zyg-9

Gene list: snRNA binding (GO:0017069)
